GO term: chromosome, telomeric repeat region
Species: Bos taurus
Database: Gene Ontology annotations
Description: A complex of DNA and protein that seals the end of a chromosome. The telomeric repeat DNA consists of simple tandemly repeated sequences specific for each species. Typically one strand is G-rich and the other C-rich. The G-rich strand forms a 3'-terminal overhang, the length of which varies with species. The single strand overhang is bound by a variety of proteins, including telomere capping proteins that bind to the single-stranded DNA and seal the telomeric loop.
Identifier: GO:0140445
Parent terms: is a chromosome, telomeric region
Child terms with annotated genes: telomere cap complex (10)
Aspect: cellular component
Evidence codes: IBA biological aspect of ancestor; IEA electronic annotation

Genes annotated directly (1):
- RIF1 (replication timing regulatory factor 1): is active in, IBA; IEA

Further genes annotated to more specific terms (10):
- ACD (ACD shelterin complex subunit and telomerase recruitment factor)
- CTC1 (CST telomere replication complex component 1)
- POT1 (protection of telomeres 1)
- STN1 (STN1 subunit of CST complex)
- TEN1 (TEN1 subunit of CST complex)
- TERB1 (telomere repeat binding bouquet formation protein 1)
- TERF1 (telomeric repeat binding factor 1)
- TERF2 (telomeric repeat binding factor 2)
- TERF2IP (TERF2 interacting protein)
- TINF2 (TERF1 interacting nuclear factor 2)
